Gene set: seed
Species: Homo sapiens
Database: Harmonizome dataset TISSUES Experimental Tissue Protein Expression Evidence Scores
Description: A matured ovule containing an embryo and food supply and covered by a seed coat. (BRENDA Tissue and Enzyme Source Ontology, BTO_0001226)
Set type: tissue
Association: protein-tissue associations by integrating evidence from experimental studies
Measurement: association by data aggregation

Genes (109):
- TMSB4XP8 (TMSB4X pseudogene 8)
- TMSB4X (thymosin beta 4 X-linked)
- SERPINE2 (serpin family E member 2)
- RTN4 (reticulon 4)
- PGAM4 (phosphoglycerate mutase family member 4)
- PTX3 (pentraxin 3)
- RPL39 (ribosomal protein L39)
- RPS15A (ribosomal protein S15a)
- NPM1 (nucleophosmin 1)
- RPL41 (ribosomal protein L41)
- LDHA (lactate dehydrogenase A)
- RPL36A (ribosomal protein L36a)
- EEF2 (eukaryotic translation elongation factor 2)
- SERPINE1 (serpin family E member 1)
- CCL2 (C-C motif chemokine ligand 2)
- RPL34 (ribosomal protein L34)
- RPL32 (ribosomal protein L32)
- RPL30 (ribosomal protein L30)
- POSTN (periostin)
- TGFBI (transforming growth factor beta induced)
- RPL27A (ribosomal protein L27a)
- PGAM1 (phosphoglycerate mutase 1)
- EML6 (EMAP like 6)
- RPLP1 (ribosomal protein lateral stalk subunit P1)
- RPLP0 (ribosomal protein lateral stalk subunit P0)
- NUP210L (nucleoporin 210 like)
- CCN2 (cellular communication network factor 2)
- RPS13 (ribosomal protein S13)
- RPS11 (ribosomal protein S11)
- RPS16 (ribosomal protein S16)
- HSPA8 (heat shock protein family A (Hsp70) member 8)
- RPS7 (ribosomal protein S7)
- RPS6 (ribosomal protein S6)
- RPS5 (ribosomal protein S5)
- RPS9 (ribosomal protein S9)
- RPS8 (ribosomal protein S8)
- RPL28 (ribosomal protein L28)
- RPL24 (ribosomal protein L24)
- RPL27 (ribosomal protein L27)
- RPL23 (ribosomal protein L23)
- COL3A1 (collagen type III alpha 1 chain)
- HSPA5 (heat shock protein family A (Hsp70) member 5)
- RPS27A (ribosomal protein S27a)
- RPS15 (ribosomal protein S15)
- RPS19 (ribosomal protein S19)
- RPS18 (ribosomal protein S18)
- SNX22 (sorting nexin 22)
- VIM (vimentin)
- COL1A1 (collagen type I alpha 1 chain)
- RPS26P6 (ribosomal protein S26 pseudogene 6)
- RPL17 (ribosomal protein L17)
- RPL11 (ribosomal protein L11)
- PLEKHA7 (pleckstrin homology domain containing A7)
- SRPX (sushi repeat containing protein X-linked)
- TPT1 (tumor protein, translationally-controlled 1)
- CALM2 (calmodulin 2)
- RPS28 (ribosomal protein S28)
- RPS29 (ribosomal protein S29)
- SNX32 (sorting nexin 32)
- CKAP4 (cytoskeleton associated protein 4)
- OAZ1 (ornithine decarboxylase antizyme 1)
- RPL8 (ribosomal protein L8)
- RPL9 (ribosomal protein L9)
- RPL6 (ribosomal protein L6)
- RPL4 (ribosomal protein L4)
- RPL5 (ribosomal protein L5)
- RACK1 (receptor for activated C kinase 1)
- RPS23 (ribosomal protein S23)
- RPS25 (ribosomal protein S25)
- RPS24 (ribosomal protein S24)
- ENO1 (enolase 1)
- RPL17P9 (ribosomal protein L17 pseudogene 9)
- RPL18A (ribosomal protein L18a)
- MGP (matrix Gla protein)
- TIMP1 (TIMP metallopeptidase inhibitor 1)
- TUBA1A (tubulin alpha 1a)
- YBX1 (Y-box binding protein 1)
- UBA52 (ubiquitin A-52 residue ribosomal protein fusion product 1)
- COL1A2 (collagen type I alpha 2 chain)
- RPL37A (ribosomal protein L37a)
- RPS26 (ribosomal protein S26)
- FTH1 (ferritin heavy chain 1)
- S100A11 (S100 calcium binding protein A11)
- RHOA (ras homolog family member A)
- RBFOX2 (RNA binding fox-1 homolog 2)
- RPL37 (ribosomal protein L37)
- P4HB (prolyl 4-hydroxylase subunit beta)
- MYL6 (myosin light chain 6)
- LGALS1 (galectin 1)
- FN1 (fibronectin 1)
- EIF1 (eukaryotic translation initiation factor 1)
- RPS3A (ribosomal protein S3A)
- KIF23 (kinesin family member 23)
- CD63 (CD63 molecule)
- SPARC (secreted protein acidic and cysteine rich)
- EFEMP1 (EGF-like fibulin extracellular matrix protein 1)
- ANXA5 (annexin A5)
- S100A10 (S100 calcium binding protein A10)
- B2M (beta-2-microglobulin)
- IGFBP7 (insulin like growth factor binding protein 7)
- H2AZ1 (H2A.Z variant histone 1)
- TMSB10 (thymosin beta 10)
- MYL12A (myosin light chain 12A)
- MMP1 (matrix metallopeptidase 1)
- FSTL1 (follistatin like 1)
- UBB (ubiquitin B)
- UBC (ubiquitin C)
- ANXA1 (annexin A1)
- MYL6B (myosin light chain 6B)
